Organism: Sus scrofa
Source: Gene Ontology annotations
Aspect: molecular function
Evidence codes: IBA biological aspect of ancestor; IEA electronic annotation

Genes annotated directly (5):
- A0A8W4FN58: enables, IBA
- CORO1A (coronin 1A): enables, IEA
- MYBPC3 (myosin binding protein C3): enables, IEA
- MYL9: enables, IBA
- NKD2 (NKD inhibitor of WNT signaling pathway 2): enables, IEA

Further genes annotated to more specific terms (3):
- CALML4 (calmodulin like 4)
- LIMCH1 (LIM and calponin homology domains 1)
- SPTBN5 (spectrin beta, non-erythrocytic 5)

GO term: myosin heavy chain binding
Binding to a heavy chain of a myosin complex.
Identifier: GO:0032036
Parent terms: is a myosin binding
Child terms with annotated genes: myosin head/neck binding (2); myosin tail binding (1); myosin II heavy chain binding (1)
